common myeloid progenitor cell proliferation
Homo sapiens, miEAA, miRPathDB GO Biological process mature

microRNAs (2):
hsa-miR-133a-3p, hsa-miR-133b
